Gene list: PMC6825138-41598 2019 52063 MOESM1 ESM.xlsx-8 STRING BP Up-Gene Names 3
Species: Homo sapiens
Database: Enrichr library Rummagene signatures
Study: PMC6825138
Set type: gene sets mined from supplementary tables of open-access papers
Resource: https://rummagene.com/

Labelled up (15):
AHCY VCP SDS LDHB PYGL LDHA TPI1 ENO1 PGK1 PGLYRP1 GPI GAPDH PNP TALDO1 CHI3L1
